# oligosaccharyltransferase complex B

Organism: Homo sapiens
Source: Harmonizome dataset GO Cellular Component Annotations 2025
Set type: cellular component
Association: gene-cellular component associations from curated gene annotations
Measurement: association by literature curation

Genes (8):
DDOST DAD1 TMEM258 STT3B MAGT1 RPN2 RPN1 OST4

Link: http://amigo.geneontology.org/amigo/term/GO:0160227
